DENDRITIC CELL CD123POS TONSIL
Homo sapiens, SignatureDB (Staudt laboratory)

Genes (30):
AHI1, AKR1C3, LDLRAD4, LAMP5, RABL6, CMKLR1, COBLL1, COL24A1, DACH1, EPHA2, EPS8L2, FLNB, FZD3, GPM6B, IL3RA, ITM2C, KCNA5, KCNK10, P3H2, LHFPL2, LOC158402, LOC643529, PFKFB2, PTCRA, PTGDS, SCAMP5, SLC7A5, TNFRSF21, TOX2, VASH2
